Gm14251
Mus musculus, miEAA, NPInter mature

microRNAs (7):
mmu-miR-128-3p, mmu-miR-139-5p, mmu-miR-497a-5p, mmu-miR-6370, mmu-miR-6539, mmu-miR-6901-5p, mmu-miR-7220-3p
